# Congenital Pain Insensitivity

Organism: Homo sapiens
Source: DisGeNET, curated associations
Class: Disease or Syndrome

Associated genes (7):
- SCN9A (sodium voltage-gated channel alpha subunit 9): score 0.60; GENOMICS_ENGLAND, ORPHANET; 2 papers
- SCN11A (sodium voltage-gated channel alpha subunit 11): score 0.53; CTD, ORPHANET; 1 papers
- NTRK1 (neurotrophic receptor tyrosine kinase 1): score 0.35; ORPHANET; 1 papers
- NGF (nerve growth factor): score 0.32; ORPHANET; 1 papers
- SCN10A (sodium voltage-gated channel alpha subunit 10): score 0.31; ORPHANET; 0 papers
- PRDM12 (PR/SET domain 12): score 0.31; CTD; 1 papers
- CLTCL1 (clathrin heavy chain like 1): score 0.30; GENOMICS_ENGLAND; 1 papers

UMLS: C0002768
